Organism: Xenopus laevis
Source: Gene Ontology annotations
Aspect: biological process
Evidence codes: ISS sequence or structural similarity

Genes annotated directly (1):
- clxn.S (calaxin S homeolog): acts upstream of or within, ISS

GO term: regulation of flagellated sperm motility
Any process that modulates the frequency, rate or extent of flagellated sperm motility.
Identifier: GO:1901317
Parent terms: is a regulation of cilium movement involved in cell motility; is a regulation of reproductive process
Regulates: regulates flagellated sperm motility
